Organism: Homo sapiens
Source: miEAA, miRTarBase mature

microRNAs (1):
hsa-miR-26b-5p

microRNA set: PACRG
